# schizophrenia

Organism: Homo sapiens
Source: Harmonizome dataset PhosphoSitePlus Phosphosite-Disease Associations
Set type: disease
Association: protein-disease associations where mutation of phosphosite on protein is implicated in disease
Measurement: association by literature curation

A major psychotic disorder characterized by abnormalities in the perception or expression of reality. It affects the cognitive and psychomotor functions. Common clinical signs and symptoms include delusions, hallucinations, disorganized thinking, and retreat from reality.. A severe emotional disorder of psychotic depth characteristically marked by a retreat from reality with delusion formation, HALLUCINATIONS, emotional disharmony, and regressive behavior. (Experimental Factor Ontology, EFO_0000692)

Genes (2):
- GSK3B (glycogen synthase kinase 3 beta)
- SYN3 (synapsin III)
